Organism: Homo sapiens
Source: Enrichr library TISSUES Experimental 2025 (part 2 of 2)
Set type: genes or proteins expressed in a tissue or cell type
Resource: https://tissues.jensenlab.org/Search

Genes, continued:
NARS1, NAV1, NBR1, NCALD, NCAM1, NCAM2, NCBP1, NCBP2, NCEH1, NCK1, NCKAP1, NCOA2, NCOA4, NCOA5, NCOA6, NCS1, NCSTN, NDEL1, NDFIP1, NDFIP2, NDRG1, NDRG2, NDRG3, NDRG4, NDUFA1,
NDUFA10, NDUFA11, NDUFA12, NDUFA3, NDUFA5, NDUFAB1, NDUFAF4, NDUFAF6, NDUFAF7, NDUFAF8, NDUFB1, NDUFB10, NDUFB11, NDUFB2, NDUFB5, NDUFB8, NDUFB9, NDUFC1, NDUFC2, NDUFS1, NDUFS2, NDUFS5, NDUFS6, NDUFV1, NDUFV2,
NECAB2, NECAP1, NECTIN3, NEDD8, NEFH, NEFM, NEGR1, NEIL2, NEK1, NEK11, NEK6, NEK7, NELFCD, NELL2, NEMF, NENF, NEO1, NETO1, NEURL1B, NEUROD6, NF1, NFAT5, NFATC3, NFE2L1, NFE2L2,
NFIA, NFIX, NFKB1, NFKBIA, NFX1, NFXL1, NGDN, NGEF, NGRN, NHEJ1, NHERF2, NHLRC3, NHP2, NHSL1, NIBAN1, NICN1, NIP7, NIPA1, NIPBL, NIPSNAP1, NISCH, NKAIN2, NKIRAS1, NKTR, NLN,
NLRP1, NMD3, NME1, NME2, NME5, NME7, NMNAT2, NMRAL1, NMT2, NNAT, NNT, NOAZFP, NOC3L, NOL10, NOL8, NONO, NOP10, NOP14, NOP16, NOP53, NOP58, NOTCH2NLB, NPAS2, NPAT, NPEPL1,
NPEPPS, NPLOC4, NPM1, NPM2, NPPC, NPTN, NPTX1, NPTX2, NPY, NPY2R, NR1D2, NR3C2, NRBF2, NRCAM, NRDC, NREP, NRG3, NRGN, NRN1, NRP1, NRP2, NRSN1, NRXN3, NSA2, NSD2,
NSD3, NSDHL, NSF, NSG1, NSG2, NSMAF, NSRP1, NSUN2, NSUN6, NT5C3B, NT5DC3, NTPCR, NTRK2, NUB1, NUCB1, NUCB2, NUCKS1, NUDC, NUDCD2, NUDCD3, NUDT10, NUDT16, NUDT2, NUDT21, NUDT5,
NUFIP2, NUMA1, NUP205, NUP210L, NUP214, NUP42, NUP54, NUP98, NUS1, NXPE3, NXPH1, NYAP1, OAT, OAZ1, OBI1, OCIAD1, OCIAD2, OCRL, ODF2, ODF2L, OFD1, OGA, OGDHL, OGFRL1, OGN,
OGT, OLA1, OLFM1, OLFM3, OLFML3, OLIG1, OLR1, OMA1, OMG, OPALIN, OPHN1, OR6F1, ORMDL1, ORMDL3, OS9, OSBPL1A, OSBPL9, OSER1, OSGIN2, OSMR, OSTF1, OTUD5, OTUD7B, OVOL3, OXSR1,
P4HB, P4HTM, PABIR1, PABIR2, PABPC1, PABPC3, PABPC4, PACC1, PACSIN2, PADI2, PAFAH1B1, PAFAH1B2, PAGE3, PAIP2, PALM3, PALMD, PALS1, PALS2, PANX1, PAPOLG, PAPSS1, PAQR6, PAQR7, PAQR8, PARG,
PARK7, PARN, PARP1, PARP14, PARP3, PARP6, PARVA, PATL1, PBDC1, PBRM1, PCBP1, PCBP2, PCCA, PCDH1, PCDH17, PCDH7, PCDHA4, PCDHGC4, PCGF5, PCMT1, PCMTD1, PCMTD2, PCNP, PCNX1, PCNX2,
PCP4, PCSK1N, PCSK2, PCSK7, PCYOX1L, PCYT2, PDCD2, PDCD6IP, PDCD7, PDCL, PDE1A, PDE1B, PDE1C, PDE4DIP, PDE6H, PDE7B, PDHB, PDIA3, PDIA6, PDK2, PDK3, PDK4, PDS5B, PDXP, PDYN,
PDZD11, PDZD9, PEA15, PEAK1, PEBP1, PEG10, PES1, PEX11A, PEX3, PEX5L, PFDN1, PFDN2, PFDN5, PFKFB2, PFKFB3, PFKM, PFKP, PFN1, PFN2, PGAP1, PGK1, PGRMC1, PHACTR2, PHACTR3, PHAX,
PHB2, PHC3, PHF14, PHF20L1, PHLPP1, PHLPP2, PHTF1, PI4KA, PIAS2, PIBF1, PIGS, PIGX, PIK3AP1, PIK3C3, PIK3R1, PIK3R2, PIK3R4, PIM3, PINK1, PIP4K2A, PIP4P2, PIP5K1B, PITPNA, PITPNB, PITPNM3,
PJA2, PKIA, PKM, PLAA, PLAAT3, PLBD1, PLBD2, PLCG1, PLCL1, PLCL2, PLCXD3, PLD3, PLEK, PLEKHA1, PLEKHA2, PLEKHA4, PLEKHA6, PLEKHB1, PLEKHB2, PLEKHH1, PLGRKT, PLP1, PLPP3, PLPPR3, PLPPR4,
PLRG1, PLS3, PLSCR1, PLTP, PLXDC1, PLXDC2, PLXNC1, PMCH, PMM2, PMP2, PMP22, PNISR, PNMA1, PNMA2, PNMA5, PNMA8A, PNMA8B, PNPLA8, PNRC2, POGZ, POLE4, POLI, POLR1E, POLR1F, POLR2B,
POLR2K, POLR2L, POLR3C, POLR3F, POLR3GL, POMK, POMP, PON2, POP7, PP2D1, PPA1, PPA2, PPDPF, PPFIBP1, PPIA, PPIB, PPL, PPM1L, PPP1CC, PPP1R12B, PPP1R15B, PPP1R18, PPP1R21, PPP2CA, PPP2CB,
PPP2R1A, PPP2R2A, PPP2R2C, PPP2R2D, PPP3CB, PPP3CC, PPP3R1, PPP4R2, PPP4R4, PPP5C, PPT1, PPTC7, PRAM1, PRCP, PRDM2, PRDM5, PRDX1, PRDX2, PRDX3, PRDX5, PREB, PREPL, PREX2, PRG2, PRH2,
PRICKLE4, PRKAA1, PRKACB, PRKAG2, PRKAR1A, PRKAR2B, PRKCE, PRKCG, PRKCSH, PRKCZ, PRKD3, PRKN, PRMT1, PROCR, PRPF18, PRPF8, PRPS2, PRR13, PRR14L, PRRC2B, PRRT1, PRRX1, PSMA1, PSMA3, PSMA4,
PSMA6, PSMB1, PSMB2, PSMB3, PSMB4, PSMB5, PSMB6, PSMB7, PSMC1, PSMC2, PSMC3IP, PSMC5, PSMC6, PSMD1, PSMD10, PSMD14, PSMD2, PSMD4, PSMD6, PSMD8, PSME2, PSME3, PSMG2, PSMG4, PSPC1,
PTBP1, PTBP3, PTDSS1, PTEN, PTGDS, PTGES3, PTGR2, PTK2, PTMA, PTMS, PTN, PTP4A1, PTP4A2, PTPN13, PTPN2, PTPN23, PTPN4, PTPN5, PTPRC, PTPRE, PTPRG, PTPRN, PTPRS, PTPRT, PTPRZ1,
PTTG1IP, PUF60, PUM1, PUM2, PUM3, PURA, PURB, PUS3, PVALB, PVR, PXK, PYCR2, PYGL, PYURF, QARS1, QDPR, QKI, QSER1, QTMAN, R3HDM2, RAB10, RAB11A, RAB11FIP4, RAB12, RAB13,
RAB18, RAB1A, RAB1B, RAB22A, RAB23, RAB24, RAB27B, RAB30, RAB31, RAB39B, RAB3A, RAB3B, RAB3C, RAB3GAP1, RAB3IP, RAB40B, RAB43, RAB5IF, RAB6A, RAB6B, RAB6C, RAB8B, RAB9B, RABEP1, RABGAP1,
RACK1, RAD21, RAD50, RAD51C, RAI14, RALA, RALGAPA1, RAN, RANBP3L, RANBP6, RANBP9, RAP1GDS1, RAP2B, RAPGEF1, RAPGEF4, RAPGEF5, RAPH1, RARS1, RASA3, RASD1, RASGEF1B, RASGRF1, RASGRF2, RASGRP1, RASSF2,
RASSF8, RB1, RBAK-RBAKDN, RBBP5, RBBP7, RBFOX2, RBM14-RBM4, RBM18, RBM28, RBM33, RBM39, RBM41, RBM48, RBP1, RBP3, RBSN, RC3H2, RCAN2, RCAN3, RCN1, RCVRN, RDH14, REC114, REEP1, REEP5,
REG4, REL, RELCH, RELL1, RELN, REPS2, RESF1, REST, REXO4, RFX3, RFX4, RGMB, RGS5, RGS7BP, RHBDL2, RHEB, RHOA, RHOB, RHOBTB2, RHOQ, RHOT1, RHOU, RIC3, RIC8B, RILPL2,
RIMKLB, RIMS3, RIOK1, RIPK1, RIPOR2, RLF, RLIM, RMDN1, RMND1, RMP64, RNASE1, RNASEK, RND1, RNF103, RNF11, RNF113A, RNF13, RNF130, RNF14, RNF146, RNF150, RNF157, RNF168, RNF169, RNF180,
RNF181, RNF187, RNF19A, RNF20, RNF208, RNF214, RNF216, RNF220, RNF40, RNGTT, RNPS1, ROBO2, ROCK2, ROGDI, RORB, RP9, RPAIN, RPAP3, RPF1, RPH3A, RPL10A, RPL11, RPL12, RPL13A, RPL14,
RPL18, RPL18A, RPL19, RPL22, RPL22L1, RPL23, RPL26, RPL27, RPL27A, RPL29, RPL30, RPL31, RPL32, RPL34, RPL35, RPL35A, RPL36A, RPL36AL, RPL37, RPL37A, RPL38, RPL39, RPL4, RPL5, RPL6,
RPL7, RPL7A, RPL7L1, RPL8, RPL9, RPLP0, RPLP2, RPN2, RPP38, RPRML, RPS11, RPS12, RPS13, RPS14, RPS15, RPS15A, RPS18, RPS2, RPS21, RPS23, RPS24, RPS25, RPS27, RPS27A, RPS27L,
RPS28, RPS29, RPS3, RPS3A, RPS4X, RPS5, RPS6, RPS6KA5, RPS6KB1, RPS6KC1, RPS7, RPS9, RPSA, RRAGA, RRAGB, RRM2B, RRP36, RSBN1L, RSF1, RSL24D1, RSPH10B, RSPH3, RSPO3, RSPRY1, RSRC1,
RSRC2, RSU1, RTCB, RTF2, RTL5, RTL6, RTL8A, RTL8C, RTN1, RTN3, RTN4, RTRAF, RUFY2, RUNDC3A, RUNDC3B, RUSC1, RWDD1, RWDD3, S100A10, S100A12, S100A13, S100A5, S100A6, S100A8, S100A9,
S100B, S100PBP, S1PR1, S1PR5, SALL1, SALL2, SAMD12, SAMD15, SAMD4A, SAMD8, SAMHD1, SAMTOR, SAP18, SAP30, SARAF, SARNP, SARS1, SASH1, SAT2, SATB1, SATB2, SCAF4, SCAI, SCAMP5, SCAP,
SCAPER, SCARA3, SCD, SCD5, SCFD2, SCG2, SCG3, SCG5, SCGB1D1, SCIN, SCN1B, SCN2A, SCN2B, SCN8A, SCOC, SCRG1, SCRN1, SDAD1, SDC4, SDCBP, SDCCAG8, SDE2, SDF2, SDHA, SDHAF2,
SDR39U1, SEC11A, SEC11C, SEC13, SEC31A, SEC61A2, SEC61G, SEC62, SELE, SELENOF, SELENOH, SELENOI, SELENOK, SELENOT, SELENOW, SEMA4C, SENP2, SENP5, SEPTIN2, SEPTIN3, SEPTIN4, SEPTIN7, SEPTIN8, SERF1A, SERF2,
SERINC1, SERINC3, SERPINA1, SERPINB1, SERPINB6, SERPINE2, SERPINF1, SERPINI1, SERTM1, SESN3, SESTD1, SET, SETD3, SETD7, SETX, SEZ6L2, SF1, SF3B1, SF3B2, SFPQ, SFRP2, SFT2D2, SFTPA2, SFXN1, SFXN3,
SGCB, SGK1, SH2D2A, SH3BGRL, SH3BGRL3, SH3BP5, SH3GL2, SH3KBP1, SH3PXD2A, SH3RF1, SHC3, SHISA9, SHOC2, SHTN1, SIAE, SIN3A, SIRAL1, SIRAL2, SIRT2, SKAP2, SKIL, SKP1, SLC12A2, SLC12A5, SLC17A6,
SLC17A7, SLC19A1, SLC1A3, SLC20A1, SLC20A2, SLC22A15, SLC25A18, SLC25A2, SLC25A21, SLC25A22, SLC25A25, SLC25A27, SLC25A3, SLC25A32, SLC25A4, SLC25A40, SLC25A46, SLC25A5, SLC25A6, SLC2A12, SLC2A13, SLC2A3, SLC2A5, SLC30A4, SLC30A9,
SLC35B4, SLC35E1, SLC35F1, SLC36A4, SLC39A10, SLC39A12, SLC3A2, SLC44A2, SLC4A10, SLC4A7, SLC4A8, SLC5A3, SLC60A1, SLC6A1, SLC6A17, SLC71A1, SLC7A14, SLC7A5, SLC7A6OS, SLC8A1, SLC8A3, SLC9D1, SLCO1A2, SLCO2B1, SLFN5,
SLIRP, SLITRK1, SLITRK2, SLITRK4, SLMAP, SLU7, SMAD9, SMAP1, SMARCA5, SMARCC1, SMARCD3, SMC6, SMG6, SMG7, SMIM14, SMIM15, SMIM19, SMIM20, SMIM43, SMNDC1, SMR3B, SMU1, SMURF2, SNAP23, SNAP25,
SNAP47, SNAP91, SNAPC3, SNCA, SNIP1, SNN, SNRNP200, SNRNP70, SNRPD3, SNRPE, SNTB1, SNTG1, SNU13, SNW1, SNX10, SNX12, SNX13, SNX14, SNX18, SNX3, SNX30, SOAT1, SOD1, SON, SORL1,
SORT1, SOSTDC1, SOX2, SOX5, SP100, SPAG16, SPAG7, SPARC, SPARCL1, SPATA13, SPATA20, SPATA33, SPATA6, SPATA9, SPCS1, SPDL1, SPECC1, SPHKAP, SPIDR, SPINT2, SPIRE1, SPOCK1, SPOCK2, SPON2, SPOUT1,
SPRYD7, SPTAN1, SPTBN1, SPTBN2, SPTLC2, SPTY2D1, SQSTM1, SRGAP2, SRGN, SRI, SRP14, SRP9, SRPK1, SRPK3, SRPRB, SRRM2, SRSF1, SRSF3, SRSF4, SRSF5, SRSF9, SSBP3, SSH2, SSR3, SST,
SSX2IP, ST13, ST18, ST3GAL3, ST3GAL5, ST6GAL2, ST6GALNAC5, ST6GALNAC6, ST8SIA3, ST8SIA4, ST8SIA5, STARD13, STARD7, STATH, STAU1, STIM1, STIM2, STK11, STK24, STK25, STK33, STK38L, STK4, STMN1, STMN2,
STMN3, STMN4, STOML2, STOX2, STRBP, STRIP1, STRN, STRN3, STT3A, STT3B, STX12, STX16, STX1A, STX1B, STX4, STXBP1, STXBP5, STXBP5L, STXBP6, SUB1, SUCLA2, SUCLG1, SUCLG2, SUGP2, SULF1,
SULF2, SULT4A1, SUMO1, SUN2, SUPT16H, SUPT3H, SUPT4H1, SURF2, SURF4, SURF6, SUSD1, SV2A, SV2B, SVBP, SVIL, SVOP, SWAP70, SYAP1, SYNGR2, SYNGR3, SYNJ1, SYNM, SYNPO2, SYNPR, SYNRG,
SYP, SYS1, SYT1, SYT16, SYT4, SYT5, SYTL4, TAB3, TAC4, TACC1, TADA1, TADA2B, TAF1, TAF10, TAF12, TAF13, TAF3, TAF7, TAF9B, TAFA1, TAFA2, TAFA5, TAGLN2, TAGLN3, TALDO1,
TANC2, TASOR2, TATDN3, TAX1BP1, TBC1D1, TBC1D9, TBC1D9B, TBCA, TBCB, TBCEL, TBL1XR1, TBR1, TBXAS1, TCEA1, TCEAL2, TCEAL4, TCEAL6, TCEAL7, TCEAL8, TCEAL9, TCF25, TCIM, TCN2, TCP11L1, TCP11L2,
TDRD3, TDRKH, TECPR2, TECR, TEF, TENM1, TENM2, TENM3, TERF2IP, TESPA1, TEX2, TEX35, TF, TFAM, TFB1M, TFCP2, TFG, TFIP11, TFPI2, TFPT, TFRC, TGFB1, TGFB2, TGFB3, TGFBR1,
TGOLN2, THAP5, THBS1, THBS4, THOC5, THRAP3, THRB, THUMPD3, THY1, THYN1, TIMCC, TIMM10, TIMM10B, TIMM8A, TIMM8B, TIMMDC1, TIMP1, TIMP3, TIPARP, TIPRL, TJP1, TKT, TLCD2, TLE5, TM2D3,
TM6SF1, TM9SF2, TMA16, TMA7, TMBIM1, TMBIM6, TMCC1, TMCO1, TMED10, TMED2, TMED8, TMED9, TMEM101, TMEM11, TMEM130, TMEM132B, TMEM14A, TMEM14B, TMEM14C, TMEM167A, TMEM167B, TMEM181, TMEM192, TMEM208, TMEM230,
TMEM232, TMEM254, TMEM256, TMEM258, TMEM268, TMEM35A, TMEM42, TMEM47, TMEM50A, TMEM59, TMEM59L, TMEM65, TMEM9, TMEM9B, TMOD2, TMOD3, TMPO, TMSB10, TMSB4X, TMT1A, TMX2, TMX4, TNFRSF21, TNFSF10, TNPO1,
TNPO2, TNR, TNRC6C, TOB1, TOM1, TOM1L2, TOMM20, TOMM5, TOMM6, TOMM7, TOMM70, TOP1, TOPBP1, TOR1A, TP53BP2, TPD52, TPH1, TPI1, TPM3, TPPP3, TPR, TPT1, TRA2B, TRAF3, TRAFD1,
TRAP1, TRAPPC1, TRAPPC10, TRAPPC13, TRAPPC5, TRAPPC6B, TRAPPC8, TRAPPC9, TRIM2, TRIM22, TRIM23, TRIM37, TRIM41, TRIM44, TRIO, TRIP11, TRIP12, TRIP4, TRIQK, TRIR, TRMO, TRMT10C, TRMT112, TRMT6, TRNT1,
TRPC4AP, TRPM3, TRPM7, TRPS1, TSC1, TSC22D1, TSC22D3, TSG101, TSLIG3A, TSLIG3B, TSPAN13, TSPAN3, TSPAN7, TSPYL1, TSPYL4, TSPYL5, TSR1, TSR2, TTBK2, TTC19, TTC21B, TTC3, TTC33, TTC4, TTC5,
TTC7B, TTL, TTLL10, TTR, TTYH2, TUBA1A, TUBA1B, TUBA1C, TUBA4A, TUBB2A, TUBB2B, TUBB4A, TUBB4B, TUBGCP2, TUFM, TUSC3, TUT7, TWNK, TXLNA, TXLNG, TXNDC12, TXNDC15, TXNDC16, TXNDC5, TXNIP,
TXNL1, TXNL4A, TXNRD1, TYW2, U2AF1, UACA, UBA1, UBA2, UBA5, UBA52, UBB, UBC, UBE2D3, UBE2D4, UBE2E1, UBE2E3, UBE2H, UBE2Q1, UBE2QL1, UBE2R2, UBE2W, UBE3B, UBE4A, UBFD1, UBL3,
UBL5, UBLCP1, UBQLN2, UBQLN4, UBTD2, UCHL1, UCHL5, UCK1, UCK2, UEVLD, UFC1, UGDH, UGP2, UHRF2, UIMC1, UNC119B, UNC13C, UNC5C, UPF2, UQCC1, UQCC2, UQCC5, UQCR10, UQCRB, UQCRC1,
UQCRFS1, UQCRH, UQCRQ, URGCP, UROD, UROS, USF1, USF2, USF3, USO1, USP11, USP21, USP22, USP24, USP28, USP33, USP47, USP48, USP53, USP54, USP9X, UTP3, UTRN, VAMP1, VAMP2,
VAMP3, VAMP8, VAPA, VAT1, VBP1, VCAN, VCF2, VCP, VCPIP1, VDAC1, VDAC3, VEGFB, VEZT, VHL, VIM, VLDLR, VMA21, VMA22, VOPP1, VPS13B, VPS13D, VPS26A, VPS26C, VPS29, VPS33A,
VPS35, VPS41, VPS4A, VPS50, VPS53, VPS72, VPS8, VRK1, VSIG4, VSNL1, VSTM2A, VTI1B, VWA8, VXN, WAPL, WASF3, WASHC5, WASL, WBP11, WBP2, WDFY3, WDR1, WDR20, WDR26, WDR3,
WDR35, WDR43, WDR44, WDR45B, WDR47, WDR49, WDR7, WDR70, WDR75, WDR82, WIPI2, WLS, WNK4, WNT3A, WRNIP1, WSB1, WSB2, WSCD2, WWTR1, XIAP, XKR4, XPNPEP3, XPO1, XPR1, XRCC5,
XRCC6, XTBD1, YAP1, YARS1, YARS2, YBX1, YIPF4, YKT6, YME1L1, YPEL2, YPEL3, YPEL4, YPEL5, YTHDC1, YWHAB, YWHAE, YWHAG, YWHAH, YWHAQ, YWHAZ, ZBED11, ZBTB10, ZBTB14, ZBTB18, ZBTB33,
ZBTB35, ZBTB41, ZBTB43, ZBTB47, ZBTB7A, ZC3H11A, ZC3H18, ZC3H8, ZC4H2, ZCCHC17, ZCCHC2, ZCCHC24, ZCCHC3, ZCCHC7, ZCRB1, ZDHHC2, ZDHHC20, ZDHHC21, ZDHHC22, ZDHHC9, ZFAND2A, ZFAND5, ZFAND6, ZFP1, ZFP28,
ZFP62, ZFP69B, ZFP90, ZFP91, ZFR, ZFX, ZFYVE21, ZFYVE9, ZHX3, ZIC1, ZKSCAN8, ZMAT2, ZMAT4, ZMYND11, ZNF100, ZNF106, ZNF117, ZNF121, ZNF124, ZNF134, ZNF136, ZNF138, ZNF14, ZNF141, ZNF146,
ZNF160, ZNF184, ZNF195, ZNF207, ZNF211, ZNF22, ZNF222, ZNF223, ZNF224, ZNF226, ZNF227, ZNF23, ZNF233, ZNF25, ZNF254, ZNF256, ZNF260, ZNF263, ZNF267, ZNF281, ZNF287, ZNF318, ZNF334, ZNF33A, ZNF34,
ZNF347, ZNF354B, ZNF365, ZNF382, ZNF391, ZNF394, ZNF398, ZNF407, ZNF418, ZNF420, ZNF429, ZNF43, ZNF430, ZNF436, ZNF439, ZNF441, ZNF445, ZNF454, ZNF460, ZNF480, ZNF483, ZNF484, ZNF490, ZNF506, ZNF510,
ZNF514, ZNF518B, ZNF527, ZNF555, ZNF559, ZNF568, ZNF570, ZNF577, ZNF580, ZNF583, ZNF586, ZNF608, ZNF610, ZNF611, ZNF616, ZNF622, ZNF623, ZNF627, ZNF638, ZNF639, ZNF644, ZNF649, ZNF655, ZNF664, ZNF667,
ZNF675, ZNF678, ZNF699, ZNF700, ZNF706, ZNF708, ZNF711, ZNF713, ZNF766, ZNF770, ZNF776, ZNF808, ZNF830, ZNF84, ZNF841, ZNF844, ZNF846, ZNF880, ZNF90, ZNF91, ZNF92, ZNHIT6, ZPR1, ZRANB1, ZRSR2,
ZSCAN18, ZSWIM6, ZSWIM7, ZW10, ZYG11A, ZYG11B, ZZZ3

Set: DIENCEPHALON
